Organism: Saccharomyces cerevisiae S288C
Source: Gene Ontology annotations
Aspect: biological process
Evidence codes: IBA biological aspect of ancestor; IMP mutant phenotype

Genes annotated directly (5):
- ROQ1 (Roq1p): involved in, IMP PMID:29861160
- CDC48 (AAA family ATPase CDC48): involved in, IMP PMID:29861160
- UBR1 (E3 ubiquitin-protein ligase UBR1): involved in, IMP PMID:29861160
- NMA111 (Nma111p): involved in, IMP PMID:29861160; IBA
- RAD6 (E2 ubiquitin-conjugating protein RAD6): involved in, IMP PMID:29861160

GO term: stress-induced homeostatically regulated protein degradation pathway
A stress-inducible protein catabolic pathway that promotes protein quality control by accelerating the degradation of misfolded ER membrane and cytosolic proteins, as well as native proteins. The pathway starts with the activation, by stress, of the Nma111p/Ynm3p serine protease, which cleaves the stress-induced hydrophilin Roq1p, resulting in the generation of a Roq1p cleavage product that selectively interacts with Ubr1p, an E3 ubiquitin ligase. Interaction with the Ubr1p type-1 substrate binding site reprograms the substrate specificity of this ubiquitin ligase resulting in the selective proteasome-mediated degradation of misfolded and native proteins. The pathway ends with degradation of the protein by the cytoplasmic proteasome. Currently, NMA111, ROQ1, UBR1, RAD6, and CDC48 are considered to be involved in this quality control pathway.
Identifier: GO:0120174
Parent terms: is a cellular response to stress; is a response to chemical; is a proteasome-mediated ubiquitin-dependent protein catabolic process
